decreased response of heart to induced stress
Mus musculus, Mouse Genome Informatics, Mammalian Phenotype annotations of single-gene genotypes

decrease in severity of the physiological response of the heart to induced stress such as cardiac hypertrophy due to mechanical pressure overload from aortic banding

Identifier: MP:0004486
Synonyms: increased protection of heart from induced stress; reduced response of heart to induced stress
Parent terms: is a abnormal response of heart to induced stress; is a decreased susceptibility to injury

Genes whose perturbation gives this phenotype (39):
- Slc9a1 (solute carrier family 9 (sodium/hydrogen exchanger), member 1): Slc9a1<tm1Smb>/Slc9a1<tm1Smb> PMID:12970112
- Trim10 (tripartite motif-containing 10): Trim10<em2Cya>/Trim10<em2Cya> PMID:32343488
- Cavin4 (caveolae associated 4): Cavin4<tm1.2Tue>/Cavin4<tm1.2Tue> PMID:24567387
- Fhl1 (four and a half LIM domains 1): Fhl1<tm1Chen>/Y PMID:19033658
- Stk11ip (serine/threonine kinase 11 interacting protein): Stk11ip<em1(IMPC)J>/Stk11ip<em1(IMPC)J> PMID:33486894
- Rps6ka2 (ribosomal protein S6 kinase A2): Rps6ka2<tm1.1Mskf>/Rps6ka2<tm1.1Mskf> PMID:22997248
- Rcan1 (regulator of calcineurin 1): Rcan1<tm1Eno>/Rcan1<tm1Eno> PMID:12515860; Rcan1<tm1Jmol>/Rcan1<tm1Jmol> PMID:16648267
- Chaer1 (cardiac hypertrophy associated epigenetic regulator 1): Chaer1<em1Holi>/Chaer1<em1Holi> PMID:27618650
- Cpxm2 (carboxypeptidase X, M14 family member 2): Cpxm2<tm1Lex>/Cpxm2<tm1Lex> PMID:34916661
- Csrp3 (cysteine and glycine-rich protein 3): Csrp3<tm1.1Rkn>/Csrp3<tm1.1Rkn> PMID:20044516
- Hint1 (histidine triad nucleotide binding protein 1): Hint1<tm1b(EUCOMM)Wtsi>/Hint1<+> PMID:33953175
- Dusp6 (dual specificity phosphatase 6): Dusp6<tm1Jmol>/Dusp6<tm1Jmol> PMID:18753132
- Tlr4 (toll-like receptor 4): Tlr4<lps-del>/Tlr4<lps-del> PMID:15967420; Tlr4<Lps-d>/Tlr4<Lps-d> PMID:15967420
- Acp1 (acid phosphatase 1, soluble): Acp1<Gt(RRK222)Byg>/Acp1<Gt(RRK222)Byg> PMID:26213100
- Ryr2 (ryanodine receptor 2, cardiac): Ryr2<em1Swch>/Ryr2<+> PMID:33536282
- Map3k5 (mitogen-activated protein kinase kinase kinase 5): Map3k5<tm1Hijo>/Map3k5<tm1Hijo> PMID:14665690
- Gata4 (GATA binding protein 4): Gata4<tm1.1Jmol>/Gata4<tm1.1Jmol> PMID:21746915
- Plau (plasminogen activator, urokinase): Plau<tm1Mlg>/Plau<tm1Mlg> PMID:15631996
- Camta2 (calmodulin binding transcription activator 2): Camta2<tm1Eno>/Camta2<tm1Eno> PMID:16678093
- Klf5 (Kruppel-like transcription factor 5): Klf5<tm1Rng>/Klf5<+> PMID:12101409; Klf5<tm1Rng>/Klf5<+> PMID:20038803
- Nfatc3 (nuclear factor of activated T cells, cytoplasmic, calcineurin dependent 3): Nfatc3<tm1Glm>/Nfatc3<tm1Glm> PMID:12370307
- Pde9a (phosphodiesterase 9A): Pde9a<tm1Pfi>/Pde9a<tm1Pfi> PMID:25799991
- Ppp3cb (protein phosphatase 3, catalytic subunit, beta isoform): Ppp3cb<tm1Jmk>/Ppp3cb<tm1Jmk> PMID:11904392
- Camk2d (calcium/calmodulin-dependent protein kinase II, delta): Camk2d<tm1.2Eno>/Camk2d<tm1.2Eno> PMID:19179290; Camk2d<tm1.1Jhb>/Camk2d<tm1.1Jhb> PMID:19381018
- Jund (jun D proto-oncogene, AP-1 transcription factor subunit): Jund<tm1Mya>/Jund<tm1Mya> PMID:15655111
- Dyrk1b (dual-specificity tyrosine phosphorylation regulated kinase 1b): Dyrk1b<em1Yax>/Dyrk1b<em1Yax> PMID:35235343
- Chapir (cardiac-hypertrophy-associated piRNA): Chapir<em1Kwan>/Chapir<em1Kwan> PMID:33020597
- Ednrb (endothelin receptor type B): Ednrb<tm1.1Nrd>/Ednrb<+> PMID:26240367
- Maoa (monoamine oxidase A): Maoa<tm1Shih>/Maoa<tm1Shih> PMID:19910579
- Grk5 (G protein-coupled receptor kinase 5): Grk5<tm1Rjl>/Grk5<tm1Rjl> PMID:22859683
- Atp5if1 (ATP synthase inhibitory factor subunit 1): Atp5if1<tm1Ksuj>/Atp5if1<tm1Ksuj> PMID:28874825
- Dffb (DNA fragmentation factor, beta subunit): Dffb<tm1Osa>/Dffb<tm1Osa> PMID:25646292
- Dusp8 (dual specificity phosphatase 8): Dusp8<tm1Jmol>/Dusp8<tm1Jmol> PMID:27225478
- Map3k2 (mitogen-activated protein kinase kinase kinase 2): Map3k2<tm1Rdbr>/Map3k2<tm1Rdbr> PMID:23125215
- 2500002B13Rik (RIKEN cDNA 2500002B13 gene): 2500002B13Rik<tm1(CAG-2500002B13Rik)Yo>/2500002B13Rik<+> PMID:33953175
- Txndc5 (thioredoxin domain containing 5): Txndc5<em1Ntuh>/Txndc5<em1Ntuh> PMID:29535165
- Prkca (protein kinase C, alpha): Prkca<tm1Jmk>/Prkca<tm1Jmk> PMID:14966518
- Agtr2 (angiotensin II receptor, type 2): Agtr2<tm1Tin>/Y PMID:10930448
- Mir22 (microRNA 22): Mir22<tm1.2Dzw>/Mir22<tm1.2Dzw> PMID:23524588
